Argininemia
Homo sapiens, PathWhiz, Enrichment Map gene sets

Identifier: PW000183

Genes (13):
ARG1 ASL ASS1 CPS1 GLS2 GLUD1 GOT2 GPT OTC SLC1A4 SLC1A5 SLC25A12 SLC25A15
